Frontotemporal Dementia
Homo sapiens, Harmonizome dataset HuGE Navigator Gene-Phenotype Associations

A basal ganglia disease characterized by progressive neuronal loss predominantly involving the frontal and/or temporal lobes of the brain resulting in a gradual and progressive decline in behavior or language. (Human Disease Ontology, DOID_9255)

Set type: phenotype
Association: gene-phenotype associations by automated GWAS curation
Measurement: genetic association by text-mining

Genes (33):
UBQLN1 SOD1 UBQLN2 ANG APOC1 MOBP STH APOE GRN OPTN FUS CHMP2B BCHE MAPT SMN2 TOMM40 TARDBP ATXN2 SMN1 TREM2 SLC6A4 BTNL2 TMEM106B PLA2G6 UNC13A
CTSC VEGFA PFN1 NIPA1 RAB38 C9orf72 DAPK1 SQSTM1
